Organism: Homo sapiens
Source: Enrichr library InterPro Domains 2019
Set type: genes whose proteins contain a domain or belong to a family
Resource: https://www.ebi.ac.uk/interpro/

Genes (128):
MCTP1, BAIAP3, RASA4B, SMURF2, PLCB3, SYT3, DOC2B, RASAL2, SYT10, ESYT1, FER1L5, FER1L6, HECW1, BCR, TC2N, SYT2, ABR, PLCB2, PLCH1, OTOF, RPH3A, WWP2, SYT13, SYT11, PRKCB,
CPNE2, PLCB1, MYOF, CCDC33, SYT9, PRKCH, CPNE4, RGS3, UNC13B, PRKCE, ITSN2, PRF1, CPNE1, PRKCG, DOC2A, CAPN6, RAB11FIP2, DAB2IP, CPNE7, PLCL1, SYT6, PLCD3, RASAL1, PLA2G4D, PLCH2,
ITCH, PCLO, RPGRIP1, RIMS3, C2CD4D, RAB11FIP5, ESYT2, HECW2, PRKCA, SYTL5, NEDD4L, SYTL2, WWP1, CC2D1A, CPNE3, SYT14, CC2D2A, CPNE5, CEP120, UNC13C, SMURF1, PIK3C2G, PLCL2, PLCG2, PLCZ1,
PLA2G4E, C2CD4C, UVRAG, PIK3C2B, RASA4, RPGRIP1L, C2CD2, PKN2, SYT8, PLCG1, C2CD5, ESYT3, PIK3C2A, RAB11FIP1, SYT15, CAPN5, CPNE6, SYTL1, PLA2G4A, C2CD3, RIMS4, SYT7, ITSN1, DYSF, PLCD4,
CC2D1B, SYT14P1, UNC13D, PLA2G4F, SYT12, FER1L4, MCTP2, SYTL3, PLCD1, SYT16, SYT5, TOLLIP, RASA1, PLA2G4B, UNC13A, CPNE8, CPNE9, PLCB4, PLCE1, SYT4, SYT1, RIMS2, RIMS1, RASA2, SYTL4,
SYNGAP1, RASA3, SYT17

Gene set: C2 domain
